Enzalutamide
Homo sapiens, DSigDB

Evidence: approved drug, PubChem bioassay activity

Targets (1):
- AR (androgen receptor): EC50 0.049 uM; EC50 0.915 uM; IC50 5.6 uM
